filopodium membrane
Gallus gallus, Gene Ontology annotations

The portion of the plasma membrane surrounding a filopodium.

Identifier: GO:0031527
Parent terms: is a cell projection membrane; part of filopodium
Aspect: cellular component
Evidence codes: IEA electronic annotation

Genes annotated directly: located in, IEA (11):
ARF6 SYNE2 ITGB3 ITGA3 ANTXR1 ITGAV DMD FZD9 GAP43 UTRN PALM
